ATOH7 (atonal bHLH transcription factor 7)
Homo sapiens, ChEA3 tissue library, adipose

Content: genes co-expressed with the factor in samples of this tissue

Co-expressed genes (300):
SDR39U1, EIF4EBP3, POLR2E, TMEM205, HINT2, POLR2J, MARCHF2, CYSTM1, CLDND2, C16orf86, NME4, MAF1, PPP1R1A, TUSC2, WDR83OS, SNAPIN, MOB2, CST3, VEGFB, GPX4, NAPA, RARRES2, RBP4, YBX2, UNC119,
DDAH2, C1QTNF4, DYNLRB1, NDUFB10, GPX1, EDF1, SLC2A4RG, FAM241B, USF2, SURF1, COX4I1, BTBD6, SOD1, NDUFC1, C6orf136, GSTK1, ARL2, SCRN2, BLOC1S1, SPSB3, NDUFB7, SLC2A8, ATP6V0E2, COX6A1, AKR7A2,
VPS28, RP11-388K12.3, TMEM143, CISD3, NDUFB4, MMP24OS, NDUFA8, RNF167, CIB1, TLE5, COX7A1, OCEL1, SYNGR2, ABHD14B, DHPS, SLC25A28, ZNF541, SSU72, DECR2, NXNL1, COMMD7, POLR2L, ATP5MG, ZNF358, ATP5ME,
CNPPD1, DGAT1, QDPR, ACBD4, NDUFB8, TRAPPC6A, TRIR, ZFAND2B, CCDC107, ATP5PF, PIGZ, HOXC9, KLF14, NMB, ISCU, FAM156B, RNASEK, TUBG2, CIAO2B, CCS, ZNF385A, MRPL43, AVP, ZNF511, CLEC3B,
RRAS, TMEM14C, GTF3A, ZFTRAF1, RDH5, TRMT112, RPLP1P6, MGST2, GET4, ECH1, TMEM221, CALB2, CHMP2A, GNPTG, SYCE1L, WDR45, FAM89B, AGPAT2, MRPL24, FLOT1, DHRS12, ARF5, LGALS3, EIF3K, ZFPL1,
PYROXD2, MSRB2, AVPI1, COPRS, UCK1, ATRAID, HDDC3, TNFSF12, TOMM6, SMDT1, POLR2I, PIH1D1, HIGD2A, MPND, TLE2, TXN2, BOLA1, RNF208, POMC, UBAC1, RHOXF1, TMEM11, CIB2, RNF5, NDUFA7,
IDH3B, SSNA1, IRX2-DT, DNAJB2, GYPC, ATP5IF1, FRS3, HSPB2-C11orf52, STUB1, H2AJ, MAP1LC3A, SELENOW, RAB24, CMTM8, NENF, GLI4, SAT2, ATP5MC2, ARL8A, FAM50B, SSC4D, ECHS1, CCDC12, POU2AF3, BOK,
MRPL16, NOXA1, FAH, ATP6V1F, KRTCAP2, RMDN3, ADIRF, TIMM10, PET100, ALDOC, CHCHD10, RER1, AK2, FAU, TMEM120A, NELFE, PMVK, NAXD, NDUFA1, VPS72, TMEM14B, DCTN3, INPP5K, TRAPPC3, PCBD1,
FBXW4, CCDC106, MICOS13, COX4I2, MYOC, NDUFS6, ATP5F1E, LAMTOR1, HRAS, FIS1, RNPEPL1, TAF10, C1orf35, MRPL34, PNKD, MIF4GD, METTL25B, BAD, MADCAM1, POLR3GL, COX6C, COX5A, AURKAIP1, CLEC2L, R3HCC1,
CD151, CHADL, DPP7, MRPL38, MT-ND3, SVBP, PSMB4, HSD17B8, CDK2AP2, NAGLU, UBXN1, ACAA1, MCRIP1, SNX3, PSMG2, PRR14, SLC25A10, CRELD1, ZFYVE21, CHCT1, CMC4, CHCHD2, HMGN3, CDKN1C, VAMP5,
PRDX2, SIVA1, NIT1, RAB5C, NEDD8, FLAD1, COX6B1, SNRPA, RABGGTA, ACOT4, MRPL20, SIGIRR, ZFYVE19, MT-CO2, NDUFA13, ZBED11, WASH3P, ROM1, TSPAN4, RPS28, OLFM2, PMF1, BABAM1, MOSPD3, PEF1,
COQ8A, RPS28P7, CHMP4B, ATP5PO, GPR108, NDUFS3, BANF1, MRPL55, MIR1199, TSR3, NDUFA11, NDUFA12, B3GALT4, METTL5, MTHFS, UQCR10, MMP28, SERF2, CDPF1, PMM1, TMUB1, METTL26, TSPAN15, FBXO6, LAMTOR4
